GO term: ceramide phosphoethanolamine synthase activity
Species: Gallus gallus
Database: Gene Ontology annotations
Description: Catalysis of the reaction: an N-acyl-sphingoid base + CDP-ethanolamine = an N-acyl-sphingoid 1-phosphoethanolamine + CMP + H+.
Identifier: GO:0002950
Parent terms: is a phosphotransferase activity, for other substituted phosphate groups
Aspect: molecular function
Evidence codes: IBA biological aspect of ancestor; IEA electronic annotation; ISS sequence or structural similarity

Genes annotated directly (3):
- SGMS1 (sphingomyelin synthase 1): enables, IBA; IEA; ISS
- SGMS2 (sphingomyelin synthase 2): enables, IBA; IEA
- SAMD8 (sterile alpha motif domain containing 8): enables, IEA
